# PMC9169777-pnas.2120787119.sd07.xlsx-Sheet1-Dataset S7 Significantly Differentially Expressed Genes Between G2 And GATA3 WT T-ALL GATA3

Organism: Homo sapiens
Source: Enrichr library Rummagene transcription factors
Set type: gene sets mined from supplementary tables of open-access papers
Resource: https://rummagene.com/

Genes (968):
AADAT, ABCA2, ABCB1, ABCD2, ABCG2, ABLIM1, ABTB2, ACTG2, ACTN1, ACVR1, ADAMTS1, ADAMTS5, ADAMTS9, ADAMTSL4, ADARB1, ADCYAP1, ADGB, ADGRA2, ADGRA3, ADGRB1, ADGRE2, ADGRE5, ADGRG6, ADGRL2, ADRA2A,
AEBP1, AFAP1L2, AFF3, AGAP1, AGAP3, AGRN, AHR, AIF1L, AJUBA, AK5, ALB, ALDOC, AMH, AMIGO2, ANGPT2, ANGPTL1, ANGPTL6, ANKRD28, ANKRD35, ANKRD6, ANKS6, ANO5, ANPEP, AOAH, AOPEP,
APBB2, APELA, APOD, ARHGAP20, ARHGAP32, ARHGAP42, ARHGEF10, ARHGEF17, ARHGEF25, ARHGEF28, ARL5C, ARL9, ARRDC4, ASIC1, ASL, ASRGL1, ASXL3, ATP1A3, ATP1B1, ATP2C2, AVPR1A, AXIN2, AZIN2, B3GALT1, BACE1,
BACE2, BACH2, BAIAP3, BEND6, BFSP1, BHLHE22, BHLHE23, BHLHE40, BICDL1, BLMH, BMF, BMP3, BMP4, BMP8A, BMP8B, BMPR1B, BMPR2, BOC, C2CD4B, CACFD1, CACNA2D2, CACNB4, CADM1, CADM2, CALD1,
CALN1, CAMK2D, CAPSL, CASP3, CBLN2, CCDC138, CCDC141, CCDC170, CCDC178, CCDC181, CCDC50, CCDC85A, CCNE1, CCR1, CCR4, CCR9, CD109, CD19, CD248, CD28, CD300E, CD34, CD5, CD6, CD79B,
CD84, CD99, CDC50B, CDH2, CDH4, CDK18, CDK20, CDKL5, CDON, CDX1, CEBPA, CELF5, CENPU, CENPV, CEP70, CES5A, CFAP20DC, CFD, CFH, CFHR3, CFHR4, CGNL1, CHN2, CHRDL1, CHRNA9,
CIB2, CISH, CKS2, CLCA1, CLCA2, CLCF1, CLCN3, CLEC12A, CLEC12B, CLEC1B, CLEC2L, CLIC3, CLMN, CMTM8, CNN3, CNTNAP1, COCH, COL18A1, COL4A1, COL4A2, COL5A1, COLGALT2, COLQ, CORO7, CPED1,
CR1, CR1L, CR2, CRACDL, CREB3L1, CREB3L3, CRLF2, CSMD1, CSN1S1, CSNK1G3, CSNK2A2IP, CSPP1, CTBP2, CTNND1, CTSW, CTTN, CUX2, CYP2J2, CYSLTR2, CYTIP, DAAM2, DAB1, DAB2, DBH, DCHS2,
DDI1, DDIAS, DDX4, DENND2B, DENND2D, DENND5A, DES, DGCR6, DGCR6L, DHRS3, DHX32, DIAPH2, DIPK1B, DISC1, DISP1, DKK3, DMD, DNAAF11, DNAAF9, DNTT, DOCK9, DPEP2, DPF1, DPP4, DRAM1,
DRAXIN, DRC7, DRP2, DSEL, DTX1, DYRK3, EBF1, ECE1, EDAR, EDN2, EDNRB, EEIG2, EFHC2, EFNA1, EFNA4, EHD2, EHD3, EIF5A2, EMX1, ENAM, ENG, ENPEP, ENPP6, EPHA3, EPHA4,
EPHA7, EPHB6, EPOP, EPS8L2, EPSTI1, ERICH4, ERMN, ERMP1, ERVFRD-1, ETS2, EVA1A, EVA1B, EZHIP, F13A1, F3, FADS3, FAM124B, FAM163B, FAM171A2, FAM20C, FANCC, FANK1, FARP2, FBN1, FBXO16,
FER, FERMT2, FGD2, FGF13, FGF20, FGFR3, FHDC1, FLNB, FLRT2, FLRT3, FNDC11, FNDC3B, FOCAD, FOXC2, FOXF1, FOXL1, FPGT-TNNI3K, FREM3, FRMD4A, FRMD6, FRY, FSD1L, FST, FSTL4, FYB1,
FZD3, FZD8, GAB1, GABARAPL1, GABARAPL3, GALC, GAMT, GAREM1, GATA3, GATA6, GDF7, GFRA3, GIMAP1, GIMAP4, GIMAP8, GIPR, GJA1, GLI2, GNAI1, GNAO1, GNPDA1, GOLIM4, GP5, GPA33, GPC1,
GPC5, GPR137C, GPR150, GPR153, GPR158, GPR171, GPR176, GPR27, GPR37, GPR68, GPR85, GPRC5C, GPSM1, GPSM2, GRAMD2A, GRAP2, GREB1L, GRIK5, GRINA, GRIP1, GTSF1, GUCY1A1, GUCY1B1, HACE1, HAGHL,
HAL, HCAR2, HCAR3, HECTD2, HEG1, HEMGN, HENMT1, HFM1, HGF, HGFAC, HGSNAT, HHAT, HIVEP3, HOMER1, HOXA4, HOXA9, HOXC10, HRH2, HRH4, HS6ST1, HS6ST3, HSF4, HSPB1, HYI, ICOS,
IGF1, IGF1R, IGF2BP2, IGFBP5, IKZF2, IL2RA, IL36G, IL7R, INA, INPP4B, IQCJ, IQCN, IRAG2, IRAK3, IRX1, ISM1, ITGA2, ITGA3, ITPKA, JAG2, JAKMIP2, JCAD, JCHAIN, JSRP1, KAZN,
KCNA2, KCNA3, KCNC4, KCNJ2, KCNK3, KCNK5, KCNMB2, KCNQ3, KCNS1, KCNT2, KCTD1, KCTD3, KDELR3, KDM7A, KIAA0040, KIAA1217, KIFC2, KIRREL1, KIRREL2, KLF11, KLF6, KLF9, KLHL14, KLK1, KLRC1,
KLRC2, KLRC4, KLRC4-KLRK1, KLRK1, KRT1, KRT18, KRT2, KRT72, KRT73, L3MBTL4, LACC1, LAMA4, LAMB1, LANCL3, LAPTM4B, LBH, LDAF1, LDOC1, LFNG, LGALS12, LGALS3BP, LHPP, LIMCH1, LIME1, LIN28B,
LMTK3, LPAR5, LPO, LRATD1, LRATD2, LRIG1, LRP2BP, LRRC1, LRRC3, LRRC4C, LRRC56, LSAMP, LTBP1, LURAP1, LYPD3, MAD2L2, MAF, MAL, MAMDC2, MAP3K20, MAP7D2, MARCHF3, MAST2, MAT1A, MB21D2,
MBOAT2, MCF2, MCF2L, MCOLN3, MDFI, MDFIC, ME3, MEFV, MEIS2, MERTK, METAP1D, METTL24, MEX3D, MIB1, MICAL2, MICAL3, MICU3, MIPEP, MISP, MISP3, MMP11, MMP15, MOB3B, MOCS1, MOK,
MORN2, MOV10L1, MPIG6B, MPP7, MSANTD3-TMEFF1, MTCL1, MTCL3, MTMR11, MTURN, MTUS1, MTUS2, MVB12B, MYCBPAP, MYCN, MYLK4, MYO1A, MYO6, MYO7B, MYRFL, MYT1, NACAD, NCOA4, NCR1, NCR3, NDFIP1,
NDRG1, NDST3, NECTIN1, NECTIN3, NEDD4L, NEK1, NEK10, NFKBIA, NIBAN1, NINL, NIPAL2, NIPSNAP3A, NIPSNAP3B, NKD2, NKX3-2, NLGN4X, NLGN4Y, NMUR1, NNMT, NOD2, NPAS1, NPHP1, NPTX2, NPY, NR3C2,
NRBP2, NRCAM, NREP, NSUN7, NT5C1B, NT5C1B-RDH14, NT5E, NT5M, NTNG1, NTRK3, NUDT10, NUDT11, NUDT14, NUDT4, NXF3, OCLN, OLIG1, OPLAH, OPRM1, OR13A1, OR1J1, OR1L8, OR1N1, OR1Q1, OR4D1,
OSM, OSR2, OTUD7A, OXNAD1, P2RX6, P2RY1, PAFAH1B3, PAFAH2, PAIP2B, PALD1, PALLD, PALM, PAM, PARM1, PARP8, PATJ, PCDH15, PCDH18, PCDHB11, PCDHB12, PCED1B, PCSK6, PDE3B, PDE4D, PDE9A,
PDGFD, PDGFRB, PDK2, PDLIM5, PDZD2, PDZRN3, PEBP1, PHACTR2, PHF21B, PHKA1, PHLDA1, PHLDB2, PI15, PIGZ, PIM1, PITPNM2, PIWIL1, PKD2, PKDREJ, PKIB, PLAGL1, PLAU, PLCB1, PLCL1, PLCL2,
PLD1, PLEK, PLK2, PLPPR3, PLPPR5, PLS3, PMCH, PMCHL1, PMCHL2, PNMA3, POU4F1, PPARA, PPDPF, PPM1L, PRAG1, PRAM1, PRCP, PRDM1, PRDX2, PRELID3A, PREX1, PRKAR2B, PRKCA, PRKCB, PRKD1,
PRKD3, PRKG1, PRLR, PROK2, PROM1, PRR15, PRR18, PRR36, PRRT4, PRSS1, PRSS12, PRSS2, PRSS3, PRSS3P2, PRSS51, PRSS55, PRSS57, PSEN2, PTCH1, PTER, PTGER2, PTGFRN, PTPN3, PTPRG, PTPRK,
PURG, RAB11FIP1, RAB18, RAB38, RAB3C, RAB3D, RAG1, RAG2, RAI2, RALGPS1, RALGPS2, RAMAC, RAMACL, RAMP1, RANBP2, RAPGEF4, RASAL2, RASD1, RASGEF1B, RASGRP1, RASGRP3, RASL11B, RASSF6, RBM20, RBMS3,
RCAN1, RCAN3, RCOR2, RDX, RETREG1, RFPL1, RFPL2, RFPL3, RFPL4A, RFPL4AL1, RGMB, RGS12, RGS17, RGS9, RHOB, RHOV, RIDA, RIMS3, RLN1, RLN2, RMDN2, RND3, RNF144B, RNF152, RNF157,
ROBO3, ROPN1L, ROR1, RORA, RORC, RPS6KA2, RRAS, RRAS2, RSPH4A, RTN4RL1, RTP4, RUBCNL, RUNX1T1, SACK1G, SAMD10, SAMD13, SAMD15, SAMD3, SARDH, SCN3A, SCUBE2, SCUBE3, SEC14L2, SEL1L3, SELENOW,
SELPLG, SEMA3A, SEMA5A, SEMA6C, SEMA7A, SEPTIN11, SEPTIN5, SERINC2, SERINC5, SERTM2, SESTD1, SETD7, SGMS2, SH2D1A, SH3BGR, SH3PXD2B, SHISA2, SHOC2, SHOX2, SIAH3, SIK3, SIMC1, SIT1, SKAP1, SLAMF6,
SLC12A7, SLC16A8, SLC16A9, SLC17A3, SLC19A2, SLC22A23, SLC25A15, SLC30A4, SLC36A4, SLC38A3, SLC40A1, SLC41A1, SLC44A1, SLC44A3, SLC4A10, SLC4A4, SLC4A7, SLC5A12, SLC6A3, SLC7A11, SLC8A1, SLCO4A1, SLCO4C1, SLFN11, SLFN12,
SLFN12L, SLFN13, SLIT1, SLITRK1, SLITRK2, SLITRK5, SMARCA1, SMOX, SMPD3, SMPDL3A, SNORC, SNRPN, SNTA1, SNURF, SNX25, SNX7, SOCS2, SOCS6, SORBS2, SORBS3, SPAG6, SPATA16, SPEF2, SPINK2, SPINT2,
SPRED2, SPSB1, SPTBN5, SST, SSTR1, ST18, STAT4, STK31, STK32B, STK32C, STOX2, SULT1A1, SULT1A2, SULT1A3, SULT1A4, SULT1E1, SUPT3H, SUSD2, SYDE1, SYDE2, SYN1, SYNM, SYT11, TAB2, TAC3,
TANC1, TANC2, TARS3, TBC1D4, TBC1D9, TBL1X, TBL1Y, TC2N, TCF7L2, TCHH, TESC, TESMIN, TET2, TEX19, TFEB, TGFB1, TGFB1I1, THEM6, THEMIS2, THNSL2, TIMP1, TINAGL1, TJP2, TLR1, TLR2,
TLR5, TLR6, TMEFF1, TMEM119, TMEM144, TMEM178A, TMEM200A, TMEM231, TMEM232, TMEM26, TMEM268, TMEM38B, TMEM52B, TMEM62, TMEM65, TMEM88, TMEM97, TMPRSS3, TMTC2, TNFRSF19, TNFRSF21, TNFSF10, TNFSF12, TNFSF12-TNFSF13, TNN,
TNNI3K, TNNT3, TNS3, TOM1L1, TP53INP1, TPBG, TPSAB1, TPSB2, TPST1, TRADD, TREML2, TRIM71, TRPA1, TRPS1, TSHR, TSLP, TSPAN7, TTC23, TTC28, TTC29, TTC39C, TTC9, TTLL7, TWIST1, TXNRD3,
UBE2T, UCHL1, UGGT2, UNC13B, UNC5C, USP18, USP2, USP41P, USP43, USP44, USP46, UST, VASN, VAV2, VIPR1, VIT, VOPP1, VPS37D, VSX1, VWCE, WDR93, WFDC1, WFDC13, WFDC3, WFIKKN1,
WFS1, WNT3, WNT5A, WNT9A, WWC2, XDH, XPNPEP2, XYLB, ZBED3, ZBTB16, ZBTB38, ZG16B, ZMYND10, ZNF608, ZNF697, ZNF704, ZSCAN12, ZSWIM5

Study: PMC9169777
